mir-378
Homo sapiens, miEAA, miRBase Family precursor

microRNAs (5):
hsa-mir-378b hsa-mir-378e hsa-mir-378d-1 hsa-mir-378a hsa-mir-378d-2
